Phenotype: abnormal stomach glandular epithelium morphology
Species: Mus musculus
Database: Mouse Genome Informatics, Mammalian Phenotype annotations of single-gene genotypes
Description: any structural anomaly of the gland-containing epithelial layer of the stomach
Identifier: MP:0000473
Parent terms: is a abnormal stomach epithelium morphology

Genes whose perturbation gives this phenotype (19):
- Smad4 (SMAD family member 4): Smad4<m4Mag>/Smad4<+> PMID:16518688
- Slc9a1 (solute carrier family 9 (sodium/hydrogen exchanger), member 1): Slc9a1<tm1Smb>/Slc9a1<tm1Smb> PMID:10199808
- Foxl1 (forkhead box L1): Foxl1<tm1Khk>/Foxl1<tm1Khk> PMID:9203584
- Hnf1a (HNF1 homeobox A): Hnf1a<tm1Mya>/Hnf1a<tm1Mya> PMID:8598044; Hnf1a<tm2Mya>/Hnf1a<tm2Mya> PMID:8598044
- Vsig1 (V-set and immunoglobulin domain containing 1): Vsig1<tm1Imad>/Y PMID:21991385
- Pgc (progastricsin (pepsinogen C)): Pgc<em1Hcz>/Pgc<em1Hcz> PMID:37291517
- Kcne2 (potassium voltage-gated channel, Isk-related subfamily, gene 2): Kcne2<tm1Gwab>/Kcne2<tm1Gwab> PMID:16754665
- Keap1 (kelch-like ECH-associated protein 1): Keap1<tm1Mym>/Keap1<tm1Mym> PMID:14517554
- Agr2 (anterior gradient 2): Agr2<tm1.1Lex>/Agr2<tm1.1Lex> PMID:23209296
- Spdef (SAM pointed domain containing ets transcription factor): Spdef<tm1Shiv>/Spdef<tm1Shiv> PMID:20801882
- Wipf1 (WAS/WASL interacting protein family, member 1): Wipf1<tm1Geha>/Wipf1<tm1Geha> PMID:17086554
- Hhip (Hedgehog-interacting protein): Hhip<tm1Amc>/Hhip<tm1Amc> PMID:12917290
- Ocln (occludin): Ocln<tm2Sts>/Ocln<tm2Sts> PMID:11102513; Ocln<tm1Sts>/Ocln<tm1Sts> PMID:11102513
- Sec23b (SEC23 homolog B, COPII coat complex component): Sec23b<Gt(AD0407)Wtsi>/Sec23b<Gt(AD0407)Wtsi> PMID:22745161
- Slc9a2 (solute carrier family 9 (sodium/hydrogen exchanger), member 2): Slc9a2<tm1Ges>/Slc9a2<tm1Ges> PMID:11099134
- Slc9a4 (solute carrier family 9 (sodium/hydrogen exchanger), member 4): Slc9a4<tm1Ges>/Slc9a4<tm1Ges> PMID:15684419
- Bhlha15 (basic helix-loop-helix family, member a15): Bhlha15<tm1Skz>/Bhlha15<tm1Skz> PMID:15003629
- Slc26a9 (solute carrier family 26, member 9): Slc26a9<tm1Sole>/Slc26a9<tm1Sole> PMID:19004773
- Shh (sonic hedgehog signaling molecule): Shh<tm1Amc>/Shh<tm1Amc> PMID:10821773
